# nicotinate riboside kinase activity

Organism: Sus scrofa
Source: Gene Ontology annotations
Aspect: molecular function
Evidence codes: IBA biological aspect of ancestor; IEA electronic annotation

Catalysis of the reaction: N-ribosylnicotinate + ATP = ADP + 2 H+ + nicotinate mononucleotide.

Genes annotated directly (3):
- NMRK2 (nicotinamide riboside kinase 2): enables, IEA; IBA
- NMRK1 (nicotinamide riboside kinase 1): enables, IEA; IBA
- UPRT (uracil phosphoribosyltransferase homolog): enables, IBA

Identifier: GO:0061769
Synonyms: nicotinic acid riboside kinase activity; ribosylnicotinate kinase activity; ribosylnicotinic acid kinase activity
Parent terms: is a kinase activity; is a phosphotransferase activity, alcohol group as acceptor
